Organism: Homo sapiens
Source: Harmonizome dataset Pathway Commons Protein-Protein Interactions
Set type: interacting protein
Association: protein-protein associations from low-throughput or high-throughput protein-protein interaction data
Measurement: association by data aggregation

Genes (8):
TRAF2, WIPI2, DNM2, PKN1, UBC, CDC34, PPP2R1A, USP3

Gene set: ZFAND6
zinc finger, AN1-type domain 6.  (NCBI Entrez Gene Database, 54469)
Link: http://www.ncbi.nlm.nih.gov/gene/54469
